RBAK (RB associated KRAB zinc finger)
Homo sapiens, ChEA3 tissue library, innate immunity

Content: genes co-expressed with the factor in samples of this tissue

Co-expressed genes (300):
TMEM179, ZNF214, PABPC4L, FAM110C, LETM1P2, ZBTB20, TLL1, SLC26A7, RTP1, ANKRD18CP, RP11-404K5.2, MTATP6P27, FLRT1, CILP, FOXD4L4, GRAMD4P7, SRP72P2, CTD-2026G22.1, CH17-13I23.1, DEFB122, TCP11, RSL24D1P11, AP004289.1, LDHAL6EP, MTCO1P17,
RP11-54I5.1, AC105342.1, ISCA1P2, OR2K2, ELOBP4, GRXCR1, RP11-266L9.6, MAS1LP1, RP1-151B14.9, RBMY2CP, RBMY2DP, RBMY2AP, KRTAP9-1, RP11-1079K10.1, AC006366.3, RP6-22P16.1, TMPRSS11GP, SAR1AP3, AC016561.1, RP11-536C10.20, RP11-216M21.4, CH507-210P18.3, CTB-25J19.1, RP11-440D17.6, RBMY2BP,
SPATA31D4, SPATA31D1, KRT35, SLC9B1P4, COPS5P1, DPRX, OR7E111P, SEPTIN7P1, CFL1P6, CTC-448F2.6, RPL7P56, RPL12P42, FREM3, FRG2KP, SCML2P2, RP11-390P2.2, SIGLECL1, PGAM1P7, RPS3AP34, DSG4, NHP2P1, RP11-766F14.2, CNTNAP3P5, ATP12A, PGAM2,
CHCHD2P9, ANGPTL3, RP11-697E2.7, SMCO1, NBPF7P, GOLGA8VP, ALG1L6P, DNAJA1P5, DCDC2B, RP11-403I13.4, TPTE, R3HDML, RP11-23J9.6, CDC7, TTBK1, CWF19L2, SDCBPP1, RP11-294C11.2, FBN3, BEND4, TLK2P1, RP11-350E12.5, SLC5A11, RPSAP14, KRTAP5-11,
TCF3P1, MCHR2, HNRNPA3P11, RNF17, NOC2LP2, TMPRSS15, DNAJC19P5, RP4-800G7.2, RP11-1109M24.13, PAX6, BFSP2, PPP1R26P1, ZNF572, AMY2A, HSPB9, HIGD1B, CALCB, RP1-261D10.1, TRAF5, DGCR5, WWC3, SOWAHA, HCG9P5, CEP44, NOC2LP1,
ETNK2, RP11-532L16.1, TAS2R30, CNTN5, TTC9B, RBMY2FP, LRRC71, OTOGL, RP11-526D8.7, RP11-467J12.2, RPS26P28, SHBG, DDHD1, RP11-694I15.7, GOLGA6L7, RP11-212D19.4, GTPBP3, SETP11, NT5M, CATSPERT, RNF180, NDUFB5P1, XXCOS-LUCA11.5, AC079807.3, RP11-163E9.2,
IL9RP3, CFAP47, FAM30B, NEMP2, POLR2M, AGAP4, QSOX2, INTS7, PTPRQ, WASHC2FP, SPATA31D3, RUNDC1, TYR, RP11-462D18.2, KAT14, LY6G6E, ZNF501, RPL7P15, RP11-12J10.3, CPSF6, GRK7, SLC17A8, ARHGEF35, UPP2, TCP11L2,
YTHDC2, QRSL1, ANKRD18B, ARGFXP1, CACNA2D2, PA2G4P4, RP3-454G6.2, MSTO2P, DOK7, CCDC160, ZNF286A, FRG2C, ZNF451, PDE6C, USP54, RP11-242D8.2, GLRA2, GLIPR1L1, ARPP21, GARRE1, SSX3, RP11-78H18.2, L3MBTL2, RPIA, ZNF345,
DNM1P46, DNAH6, AC093162.5, BRAP, LINC02210, EHD3, EPB41L5, RP11-318C24.1, CEP57, PCDHB16, CTXND1, B4GALNT1, VPS36, UNC79, RP11-401E5.2, RP11-89K11.1, MKRN9P, BBS10, PACRG, ZNF250, AMER2, PABIR1, GNGT1, RPUSD2, CYLC2,
GRAMD1C, STARD9, RP11-495P10.10, RPL21P134, KRT19P2, SH3YL1, FUNDC2P4, JRKL, PCDHB13, PPIL2, FRG1EP, RPS4XP5, ZNF510, PPOX, RPL13AP6, PDS5B, INSL4, ANKRD34C, PLA2G10, ZPR1P1, KLKB1, WBP2NL, MAP3K9, SCAPER, FUT9,
ARHGDIG, BEND6, SCN5A, THOC2, ZNF500, CEP68, RP11-383G10.3, TRDN, TADA1, SLC39A5, PCSK2, RP11-64C12.3, EFCAB7, STN1, CSNK1G3, RP11-430L17.1, UBTFL8, STAP1, ATF2, IMMP2L, DLGAP1, FOXJ1, PIK3IP1, AP000281.1, HEPHL1,
PLCE1, TMPRSS2, CCP110, C1orf141, RP11-142C4.5, RP11-266I3.1, PHOSPHO2, NANOGP1, GPR158, DRC3, TAF9B, CIPC, SAPCD1, SYN3, CTD-3105H18.18, RP11-231P20.6, FAM86EP, ATP8A1, TNFSF11, PCMTD2, LMBR1, SPIN1, HTR1D, CDK13, CDHR2
